fermentative growth: decreased rate
Saccharomyces cerevisiae S288C, Saccharomyces Genome Database phenotype annotations

Growth while utilizing a fermentable carbon source.

Child terms with annotated genes: fermentative growth: decreased rate (glucose) (2); fermentative growth: decreased rate (antimycin A) (1)

Genes whose perturbation gives this phenotype (259):
- RPL27B: null, homozygous diploid, competitive growth, YPD PMID:12134146
- RPS18B: null, homozygous diploid, competitive growth, YPD PMID:12134146
- POL32: null, homozygous diploid, competitive growth, YPD PMID:12134146
- HXK2: null, homozygous diploid, competitive growth, YPD PMID:12134146
- TKL1 (transketolase TKL1): null, classical genetics, fermentable carbon sources (glucose, fructose, mannose, gala PMID:8226984
- JJJ1: null, homozygous diploid, competitive growth, YPD PMID:12134146
- SND3: null, homozygous diploid, competitive growth, YPD PMID:12134146
- RPS23A: null, homozygous diploid, competitive growth, YPD PMID:12134146
- VAC14: null, homozygous diploid, competitive growth, YPD PMID:12134146
- ARC1: null, homozygous diploid, competitive growth, YPD PMID:12134146
- RPS4B: null, homozygous diploid, competitive growth, YPD PMID:12134146
- RPL12B: null, homozygous diploid, competitive growth, YPD PMID:12134146
- PFK2: null, homozygous diploid, competitive growth, YPD PMID:12134146
- TGS1 (RNA methyltransferase): null, homozygous diploid, competitive growth, YPD PMID:12134146
- CBF2: null, homozygous diploid, competitive growth, YPD PMID:12134146
- RPS23B: null, homozygous diploid, competitive growth, YPD PMID:12134146
- NUP84: null, homozygous diploid, competitive growth, YPD PMID:12134146
- VAC7: null, homozygous diploid, competitive growth, YPD PMID:12134146
- CDC33: null, homozygous diploid, competitive growth, YPD PMID:12134146
- ATC1: null, homozygous diploid, competitive growth, YPD PMID:12134146
- NUP120: null, homozygous diploid, competitive growth, YPD PMID:12134146
- YLR184W: null, homozygous diploid, competitive growth, YPD PMID:12134146
- BUD23: null, homozygous diploid, competitive growth, YPD PMID:12134146
- ARC18: null, homozygous diploid, competitive growth, YPD PMID:12134146
- SHE4: null, homozygous diploid, competitive growth, YPD PMID:12134146
- LHS1: null, homozygous diploid, competitive growth, YPD PMID:12134146
- LOA1 (lysophosphatidic acid acyltransferase LOA1): null, homozygous diploid, competitive growth, YPD PMID:12134146
- NOP12: null, homozygous diploid, competitive growth, YPD PMID:12134146
- ELM1: null, homozygous diploid, competitive growth, YPD PMID:12134146
- ARX1: null, homozygous diploid, competitive growth, YPD PMID:12134146
- RPL20B: null, homozygous diploid, competitive growth, YPD PMID:12134146
- MYG1: null, homozygous diploid, competitive growth, YPD PMID:12134146
- MMS22: null, homozygous diploid, competitive growth, YPD PMID:12134146
- RPS1B: null, homozygous diploid, competitive growth, YPD PMID:12134146
- RPL16B (60S ribosomal protein uL13 RPL16B): null, homozygous diploid, competitive growth, YPD PMID:12134146
- RPS7A: null, homozygous diploid, competitive growth, YPD PMID:12134146
- RPS10A: null, homozygous diploid, competitive growth, YPD PMID:12134146
- ALD6: null, homozygous diploid, competitive growth, YPD PMID:12134146
- RPL43A: null, homozygous diploid, competitive growth, YPD PMID:12134146
- RPS8A: null, homozygous diploid, competitive growth, YPD PMID:12134146
- CDC10: null, homozygous diploid, competitive growth, YPD PMID:12134146
- NST1: null, homozygous diploid, competitive growth, YPD PMID:12134146
- PIM1: null, homozygous diploid, competitive growth, YPD PMID:12134146
- ADO1: null, homozygous diploid, competitive growth, YPD PMID:12134146
- HMO1: null, homozygous diploid, competitive growth, YPD PMID:12134146
- SLM4: null, homozygous diploid, competitive growth, YPD PMID:12134146
- KAP120: null, homozygous diploid, competitive growth, YPD PMID:12134146
- RPS16B: null, homozygous diploid, competitive growth, YPD PMID:12134146
- PLC1: null, homozygous diploid, competitive growth, YPD PMID:12134146
- ACL4: null, homozygous diploid, competitive growth, YPD PMID:12134146
- RPP1A (ribosomal protein P1 RPP1A): null, homozygous diploid, competitive growth, YPD PMID:12134146
- APQ12 (Apq12p): null, homozygous diploid, competitive growth, YPD PMID:12134146
- RPS7B: null, homozygous diploid, competitive growth, YPD PMID:12134146
- RPS29B: null, homozygous diploid, competitive growth, YPD PMID:12134146
- PAC10: null, homozygous diploid, competitive growth, YPD PMID:12134146
- EST1: null, homozygous diploid, competitive growth, YPD PMID:12134146
- SPT21 (Spt21p): null, homozygous diploid, competitive growth, YPD PMID:12134146
- RPL40B: null, homozygous diploid, competitive growth, YPD PMID:12134146
- FKS1: null, homozygous diploid, competitive growth, YPD PMID:12134146
- AIM4: null, homozygous diploid, competitive growth, YPD PMID:12134146
- ARP5: null, homozygous diploid, competitive growth, YPD PMID:12134146
- RPL12A: null, homozygous diploid, competitive growth, YPD PMID:12134146
- STO1: null, homozygous diploid, competitive growth, YPD PMID:12134146
- MTC7: null, homozygous diploid, competitive growth, YPD PMID:12134146
- YAR1: null, homozygous diploid, competitive growth, YPD PMID:12134146
- RAD27: null, homozygous diploid, competitive growth, YPD PMID:12134146
- RRP8: null, homozygous diploid, competitive growth, YPD PMID:12134146
- GND1: null, homozygous diploid, competitive growth, YPD PMID:12134146
- RPS4A: null, homozygous diploid, competitive growth, YPD PMID:12134146
- SPT10: null, homozygous diploid, competitive growth, YPD PMID:12134146
- SNT309: null, homozygous diploid, competitive growth, YPD PMID:12134146
- SLX5: null, homozygous diploid, competitive growth, YPD PMID:12134146
- TSR3 (ribosome biogenesis protein TSR3): null, homozygous diploid, competitive growth, YPD PMID:12134146
- TIF4631: null, homozygous diploid, competitive growth, YPD PMID:12134146
- DEF1: null, homozygous diploid, competitive growth, YPD PMID:12134146
- THO2: null, homozygous diploid, competitive growth, YPD PMID:12134146
- CGI121: null, homozygous diploid, competitive growth, YPD PMID:12134146
- RPS14A: null, homozygous diploid, competitive growth, YPD PMID:12134146
- MSC1: null, homozygous diploid, competitive growth, YPD PMID:12134146
- BUD21: null, homozygous diploid, competitive growth, YPD PMID:12134146
- SOD1: null, homozygous diploid, competitive growth, YPD PMID:12134146
- ECM18: null, homozygous diploid, competitive growth, YPD PMID:12134146
- PFK1: null, homozygous diploid, competitive growth, YPD PMID:12134146
- RPL37B: null, homozygous diploid, competitive growth, YPD PMID:12134146
- RAD52: null, homozygous diploid, competitive growth, YPD PMID:12134146
- CBC2: null, homozygous diploid, competitive growth, YPD PMID:12134146
- BNI1: null, homozygous diploid, competitive growth, YPD PMID:12134146
- CDC12: null, homozygous diploid, competitive growth, YPD PMID:12134146
- CTF8: null, homozygous diploid, competitive growth, YPD PMID:12134146
- SRO9: null, homozygous diploid, competitive growth, YPD PMID:12134146
- RSA1: null, homozygous diploid, competitive growth, YPD PMID:12134146
- NAT3: null, homozygous diploid, competitive growth, YPD PMID:12134146
- CHL1: null, homozygous diploid, competitive growth, YPD PMID:12134146
- SSF1 (rRNA-binding ribosome biosynthesis protein): null, homozygous diploid, competitive growth, YPD PMID:12134146
- BFR1: null, homozygous diploid, competitive growth, YPD PMID:12134146
- RPL13A: null, homozygous diploid, competitive growth, YPD PMID:12134146
- XRS2: null, homozygous diploid, competitive growth, YPD PMID:12134146
- IES3: null, homozygous diploid, competitive growth, YPD PMID:12134146
- RPL6B: null, homozygous diploid, competitive growth, YPD PMID:12134146
- RSC1: null, homozygous diploid, competitive growth, YPD PMID:12134146
- GLN3: null, homozygous diploid, competitive growth, YPD PMID:12134146
- SEM1: null, homozygous diploid, competitive growth, YPD PMID:12134146
- PEX32: null, homozygous diploid, competitive growth, YPD PMID:12134146
- HIT1: null, homozygous diploid, competitive growth, YPD PMID:12134146
- DBP3: null, homozygous diploid, competitive growth, YPD PMID:12134146
- NSR1: null, homozygous diploid, competitive growth, YPD PMID:12134146
- MKT1 (Mkt1p): null, classical genetics, grape juice, slight delay in fermentation speed in the null mutant relative to the wt control in the haploid wine PMID:38768686; null, homozygous diploid, grape juice, delay in fermentation speed and lower maximum cell count in the null mutant relative to the wt contr PMID:38768686
- TRM9 (tRNA (carboxymethyluridine(34)-5-O)-methyltransferase): null, homozygous diploid, competitive growth, YPD PMID:12134146
- RPS10B: null, homozygous diploid, competitive growth, YPD PMID:12134146
- EAP1: null, homozygous diploid, competitive growth, YPD PMID:12134146
- REG1: null, classical genetics PMID:8649403; null, homozygous diploid, competitive growth, YPD PMID:12134146
- GCR2: null, homozygous diploid, competitive growth, YPD PMID:12134146
- RPP2A: null, homozygous diploid, competitive growth, YPD PMID:12134146
- MTQ2: null, homozygous diploid, competitive growth, YPD PMID:12134146
- RPS29A: null, homozygous diploid, competitive growth, YPD PMID:12134146
- RPL16A: null, homozygous diploid, competitive growth, YPD PMID:12134146
- LSM7: null, homozygous diploid, competitive growth, YPD PMID:12134146
- RPL21A: null, homozygous diploid, competitive growth, YPD PMID:12134146
- RPL34A: null, homozygous diploid, competitive growth, YPD PMID:12134146
- RPA14: null, homozygous diploid, competitive growth, YPD PMID:12134146
- RPS19A: null, homozygous diploid, competitive growth, YPD PMID:12134146
- RPL27A: null, homozygous diploid, competitive growth, YPD PMID:12134146
- RAD18: null, homozygous diploid, competitive growth, YPD PMID:12134146
- BUD31: null, homozygous diploid, competitive growth, YPD PMID:12134146
- SRB2: null, homozygous diploid, competitive growth, YPD PMID:12134146
- RPL23A: null, homozygous diploid, competitive growth, YPD PMID:12134146
- DCC1: null, homozygous diploid, competitive growth, YPD PMID:12134146
- LRP1: null, homozygous diploid, competitive growth, YPD PMID:12134146
- AKR1: null, homozygous diploid, competitive growth, YPD PMID:12134146
- RPS17A: null, homozygous diploid, competitive growth, YPD PMID:12134146
- SLX9: null, homozygous diploid, competitive growth, YPD PMID:12134146
- UAF30: null, homozygous diploid, competitive growth, YPD PMID:12134146
- BDF1: null, homozygous diploid, competitive growth, YPD PMID:12134146
- CIN8: null, homozygous diploid, competitive growth, YPD PMID:12134146
- RAM1: null, homozygous diploid, competitive growth, YPD PMID:12134146
- RPS6A: null, homozygous diploid, competitive growth, YPD PMID:12134146
- GIM5: null, homozygous diploid, competitive growth, YPD PMID:12134146
- RSC2: null, homozygous diploid, competitive growth, YPD PMID:12134146
- SYO1: null, homozygous diploid, competitive growth, YPD PMID:12134146
- VRP1: null, homozygous diploid, competitive growth, YPD PMID:12134146
- SSZ1: null, homozygous diploid, competitive growth, YPD PMID:12134146
- RPL36A: null, homozygous diploid, competitive growth, YPD PMID:12134146
- TPM1: null, homozygous diploid, competitive growth, YPD PMID:12134146
- GRR1: null, homozygous diploid, competitive growth, YPD PMID:12134146
- RPL8B: null, homozygous diploid, competitive growth, YPD PMID:12134146
- BUR2: null, homozygous diploid, competitive growth, YPD PMID:12134146
- ZUO1: null, homozygous diploid, competitive growth, YPD PMID:12134146
- CTF4: null, homozygous diploid, competitive growth, YPD PMID:12134146
- RPS28B: null, homozygous diploid, competitive growth, YPD PMID:12134146
- RPL7A: null, homozygous diploid, competitive growth, YPD PMID:12134146
- ILM1: null, homozygous diploid, competitive growth, YPD PMID:12134146
- RRP6: null, homozygous diploid, competitive growth, YPD PMID:12134146
- STP1: null, homozygous diploid, competitive growth, YPD PMID:12134146
- BUD20: null, homozygous diploid, competitive growth, YPD PMID:12134146
- RAD50: null, homozygous diploid, competitive growth, YPD PMID:12134146
- BUD27: null, homozygous diploid, competitive growth, YPD PMID:12134146
- RPL9A: null, homozygous diploid, competitive growth, YPD PMID:12134146
- RPP2B: null, homozygous diploid, competitive growth, YPD PMID:12134146
- REI1 (Rei1p): null, homozygous diploid, competitive growth, YPD PMID:12134146
- RPS21A: null, homozygous diploid, competitive growth, YPD PMID:12134146
- RPL19A: null, homozygous diploid, competitive growth, YPD PMID:12134146
- YPL080C: null, homozygous diploid, competitive growth, YPD PMID:12134146
- PRO1 (glutamate 5-kinase): null, homozygous diploid, competitive growth, YPD PMID:12134146
- PRS3: null, homozygous diploid, competitive growth, YPD PMID:12134146
- RAD51: null, homozygous diploid, competitive growth, YPD PMID:12134146
- RPS9B: null, homozygous diploid, competitive growth, YPD PMID:12134146
- PAT1: null, homozygous diploid, competitive growth, YPD PMID:12134146
- ESC1 (Esc1p): null, homozygous diploid, competitive growth, YPD PMID:12134146
- PIH1: null, homozygous diploid, competitive growth, YPD PMID:12134146
- RPL20A: null, homozygous diploid, competitive growth, YPD PMID:12134146
- TPS2: null, homozygous diploid, competitive growth, YPD PMID:12134146
- NUP133: null, homozygous diploid, competitive growth, YPD PMID:12134146
- FUN12: null, homozygous diploid, competitive growth, YPD PMID:12134146
- ARG82: null, homozygous diploid, competitive growth, YPD PMID:12134146
- RTT109: null, homozygous diploid, competitive growth, YPD PMID:12134146
- CCR4: null, homozygous diploid, competitive growth, YPD PMID:12134146
- RPS16A (40S ribosomal protein uS9 RPS16A): null, homozygous diploid, competitive growth, YPD PMID:12134146
- BEM1: null, homozygous diploid, competitive growth, YPD PMID:12134146
- RPS24A: null, homozygous diploid, competitive growth, YPD PMID:12134146
- NUP60 (FG-nucleoporin NUP60): null, homozygous diploid, competitive growth, YPD PMID:12134146
- SCP160: null, homozygous diploid, competitive growth, YPD PMID:12134146
- RPL35B: null, homozygous diploid, competitive growth, YPD PMID:12134146
- HPM1: null, homozygous diploid, competitive growth, YPD PMID:12134146
- RPS11B: null, homozygous diploid, competitive growth, YPD PMID:12134146
- SHP1 (protein phosphatase regulator SHP1): null, homozygous diploid, competitive growth, YPD PMID:12134146
- SWM2: null, homozygous diploid, competitive growth, YPD PMID:12134146
- RPL35A: null, homozygous diploid, competitive growth, YPD PMID:12134146
- BRR1: null, homozygous diploid, competitive growth, YPD PMID:12134146
- CNM67 (Cnm67p): null, homozygous diploid, competitive growth, YPD PMID:12134146
- YGL088W: null, homozygous diploid, competitive growth, YPD PMID:12134146
- POP2: null, homozygous diploid, competitive growth, YPD PMID:12134146
- SIT4: null, homozygous diploid, competitive growth, YPD PMID:12134146
- LOC1: null, homozygous diploid, competitive growth, YPD PMID:12134146
- LYS9: null, homozygous diploid, competitive growth, YPD PMID:12134146
- RPS6B: null, homozygous diploid, competitive growth, YPD PMID:12134146
- ELO3: null, homozygous diploid, competitive growth, YPD PMID:12134146
- DBP7: null, homozygous diploid, competitive growth, YPD PMID:12134146
- SFP1: null, homozygous diploid, competitive growth, YPD PMID:12134146
- URE2: null, homozygous diploid, competitive growth, YPD PMID:12134146
- RPP1B: null, homozygous diploid, competitive growth, YPD PMID:12134146
- RPS27B: null, homozygous diploid, competitive growth, YPD PMID:12134146
- FYV7 (Fyv7p): null, homozygous diploid, competitive growth, YPD PMID:12134146
- FYV5: null, homozygous diploid, competitive growth, YPD PMID:12134146
- RPS30B: null, homozygous diploid, competitive growth, YPD PMID:12134146
- RPA49: null, homozygous diploid, competitive growth, YPD PMID:12134146
- SSE1: null, homozygous diploid, competitive growth, YPD PMID:12134146
- FYV12: null, homozygous diploid, competitive growth, YPD PMID:12134146
- NPL3: null, homozygous diploid, competitive growth, YPD PMID:12134146
- BEM2: null, homozygous diploid, competitive growth, YPD PMID:12134146
- RPL11B: null, homozygous diploid, competitive growth, YPD PMID:12134146
- MRT4: null, homozygous diploid, competitive growth, YPD PMID:12134146
- YVH1: null, homozygous diploid, competitive growth, YPD PMID:12134146
- RPL39: null, homozygous diploid, competitive growth, YPD PMID:12134146
- YKE2: null, homozygous diploid, competitive growth, YPD PMID:12134146
- ROM2: null, homozygous diploid, competitive growth, YPD PMID:12134146
- KCS1: null, homozygous diploid, competitive growth, YPD PMID:12134146
- ERG28: null, homozygous diploid, competitive growth, YPD PMID:12134146
- RPB9: null, homozygous diploid, competitive growth, YPD PMID:12134146
- RPS30A: null, homozygous diploid, competitive growth, YPD PMID:12134146
- TAT1: null, homozygous diploid, competitive growth, YPD PMID:12134146
- RAD55: null, homozygous diploid, competitive growth, YPD PMID:12134146
- BIK1: null, homozygous diploid, competitive growth, YPD PMID:12134146
- RPL23B: null, homozygous diploid, competitive growth, YPD PMID:12134146
- TSR2: null, homozygous diploid, competitive growth, YPD PMID:12134146
- RPS11A: null, homozygous diploid, competitive growth, YPD PMID:12134146
- RPL17B (60S ribosomal protein uL22 RPL17B): null, homozygous diploid, competitive growth, YPD PMID:12134146
- IWR1: null, homozygous diploid, competitive growth, YPD PMID:12134146
- RPS0A: null, homozygous diploid, competitive growth, YPD PMID:12134146
- TPS1: null, homozygous diploid, competitive growth, YPD PMID:12134146
- RPL24A: null, homozygous diploid, competitive growth, YPD PMID:12134146
- GPM1: null, classical genetics, YPGE (3% glycerol, 2% ethanol) PMID:8002563
- MRE11: null, homozygous diploid, competitive growth, YPD PMID:12134146
- LSM1: null, homozygous diploid, competitive growth, YPD PMID:12134146
- FYV1: null, homozygous diploid, competitive growth, YPD PMID:12134146
- RPS0B: null, homozygous diploid, competitive growth, YPD PMID:12134146
- RPL37A: null, homozygous diploid, competitive growth, YPD PMID:12134146
- IST3 (U2 snRNP complex subunit IST3): null, homozygous diploid, competitive growth, YPD PMID:12134146
- LTV1: null, homozygous diploid, competitive growth, YPD PMID:12134146
- RPN4: null, homozygous diploid, competitive growth, YPD PMID:12134146
- CCW12: null, homozygous diploid, competitive growth, YPD PMID:12134146
- TMA23: null, homozygous diploid, competitive growth, YPD PMID:12134146
- RPL14A: null, homozygous diploid, competitive growth, YPD PMID:12134146
- RPA12: null, homozygous diploid, competitive growth, YPD PMID:12134146
- SSH1 (Ssh1p): null, homozygous diploid, competitive growth, YPD PMID:12134146
- ADH1 (alcohol dehydrogenase ADH1): null, homozygous diploid, competitive growth, YPD PMID:12134146
- YPK1: null, homozygous diploid, competitive growth, YPD PMID:12134146
- FYV6: null, homozygous diploid, competitive growth, YPD PMID:12134146
- YPL205C: null, homozygous diploid, competitive growth, YPD PMID:12134146
- RPS18A: null, homozygous diploid, competitive growth, YPD PMID:12134146
- RPS21B (40S ribosomal protein eS21 RPS21B): null, homozygous diploid, competitive growth, YPD PMID:12134146
- HTL1: null, homozygous diploid, competitive growth, YPD PMID:12134146
- DHH1: null, homozygous diploid, competitive growth, YPD PMID:12134146
- YEL045C: null, homozygous diploid, competitive growth, YPD PMID:12134146
- ISR1: null, homozygous diploid, competitive growth, YPD PMID:12134146
- ARV1: null, homozygous diploid, competitive growth, YPD PMID:12134146
- RPL13B: null, homozygous diploid, competitive growth, YPD PMID:12134146
- GLY1: null, homozygous diploid, competitive growth, YPD PMID:12134146
- RPL22A: null, homozygous diploid, competitive growth, YPD PMID:12134146
- KRE6: null, homozygous diploid, competitive growth, YPD PMID:12134146

Further genes annotated to more specific terms (3):
GVP36 MRPL4 PDC1
